Transcription factor: ZSCAN32 (zinc finger and SCAN domain containing 32)
Species: Homo sapiens
Database: ChEA3 tissue library, skin
Content: genes co-expressed with the factor in samples of this tissue

Co-expressed genes (300):
KLF4P1, MTND4LP7, MTND3P23, AC073465.2, EXOGP1, TTLL13, MRPL58, RP11-2A1.1, OR7E148P, LA16C-306E5.2, SOX30, SLC25A19, AC138649.1, NUTF2, TMEM179B, MED27, CRADD, FAHD2B, RP11-63P12.2, AC080002.1, GRPEL1, LL22NC03-80A10.6, ZC3HC1, RP11-438P9.2, AC006116.22,
CEACAMP7, UROD, BCAP31, AC006116.14, RP11-626A5.2, RAE1, NDUFAF3, AC004840.8, ACTBP7, AC024592.12, EMG1, NDUFA8, BABAM2, MAD2L1BP, OR7E5P, MCRS1, NDUFB9, EXOSC5, CHMP2A, RPUSD2, ZFAND2A, EIF6, COX6A1, AC241377.1, SEPTIN7P3,
NDUFB8, GTF3C6, ECE2, TPI1, MYL12B, BTF3L4P2, MRPL22, RPP21, SARS1, COX7A2, WDR83OS, AIMP2, UCN, GOT1, SRA1, OTUB1, RNF113A, POLR2C, GSS, UQCC2, TOP3BP1, DPCD, RNF181, ATP5PF, TMEM258,
MRPL10, CCDC51, RP11-38G5.3, EIF4E2, PSMC4, STYXL1, TMEM208, RABGGTA, COMMD9, SURF1, NSMCE1, YWHABP2, RP3-461P17.6, TMX2, DRG1, SUGCT, E2F6, UQCC1, CTNNBL1, APOBEC3C, OR7E19P, CIAPIN1, SNU13, MTCH2, HAX1,
RPL7P7, COPZ1, RPL26L1, MRPS18A, ALAS1, RTCB, RPP25L, TMEM9, NOP10, PSME1, PFDN2, SSBP1, SRI, UFD1, NBDY, NUDT5, ROMO1, TMEM177, NDUFA12, THYN1, SYNJ2BP-COX16, MRPS10, AC090505.5, AP3S2, ZNF232,
TWNK, ISY1, RP11-226L15.1, ALG5, EEF1DP4, ATP5MC1, ERAL1, RP11-480G7.2, POLR1H, CTD-2540L5.9, SRPRB, RPL29P11, TMEM242, UBE2L6, PSMB6, EXOSC1, NDUFC2-KCTD14, RPL13AP7, MRPS9, MRPL18, DCPS, ARPIN-AP3S2, BUD13, RP11-134G8.6, EIF3I,
ATP5MC2, FIG4, RP5-1057J7.1, AC241585.1, PPCDC, EEF1A1P25, GOSR2, PSMB3, RPL12P18, ZNF410, AC003005.4, PSMA5, S100A11, DGUOK, MPV17, EEF1AKMT1, CIB1, ACY1, ADSL, TIMCC, RANGRF, CIAO2B, TIGAR, RP11-500M8.7, RPS19,
NOL4L, SAP30BP, EIF1B, ALG8, ERICH6, USP18, GS1-44D20.1, ACBD6, ATP5F1CP1, MRPS18B, PHPT1, CTC-559E9.9, RMND1, SMIM26, OST4, DAD1, ADA, GNG5, AC027612.6, FARSB, C8orf33, NOP16, CAMP, PSENEN, POLR2G,
BUD31, AGTRAP, DDX47, RP11-453E17.3, MRPL24, NUDT2, RARS1, FBXO6, PSMB1, PSMB2, APOBEC3H, EI24P4, COX14, PRR13, ARF4, HSD17B10, ELOB, POLR1C, MED10, CLIC1, RP11-420B22.2, PSME2, ATP5PO, AC007395.4, AC004967.7,
SMIM12, AC136352.3, PPIL1, RPSAP4, C6orf52, RPL12P26, ANXA2P2, HSF2BP, ATIC, PPIE, PWP1, NR2C2AP, RTF2, ASB14, GPHRA, GET3, GAPDHP26, RP5-882O7.4, UBL7, COX4I1, RPL9P7, TMEM69, ERVK3-1, GRHPR, RNF34,
NDUFAB1, PEX14, VPS25P1, SAP18, RP11-330M2.3, SH3BGR, TPI1P1, NDUFAF1, SEC61G, SPCS2, TRIM21, MRPS18C, HTATIP2, PDZD11, UTP4, CDK5, ORMDL2, DNAJC19P9, PDHB, AP000361.2, RP4-725G10.3, RPL23AP53, LAMTOR5, OR7E46P, RAET1G,
RBM4, PRMT5, PRDX5, SSR2, PRUNE1, ABCF2, SYCE3, ECH1, CDC123, UQCR10, RPL7AP31, PDCD5, MRPL17, MRPL36, CTH, NTMT1, XXBAC-BPG181B23.6, RP3-419C19.2, DNAJC8, TMEM14C, SDHAF2, RP11-19J5.1, RP11-267J23.1, AC002486.2, AP1M2
